Organism: Homo sapiens
Source: GTRD 20.06 (part 2 of 6)
Method: at least one ChIP-seq meta-cluster of the factor in the promoter, -1000 to +100 bp from the transcription start site

Bound genes, continued:
AC128687.2, SNORD88A, PALMD, RPL37AP9, RASSF7, LMNB1-DT, PHF6, PRKD1, ENSG00000125695, CACFD1, LSM10, ABCA9-AS1, ERRFI1, MPRIP, ENSG00000263809, FAM76A, IMPDH2, LPAR1, TARBP2, LYRM9, ENSG00000255354, ENSG00000279086, CSGALNACT2, DDR1, RAB14,
AC025283.2, ELP6, ZNF511-PRAP1, PDGFC, TMEM198, PTS, KIAA1328, ENSG00000213697, AC125603.3, ENSG00000270332, DDX23, HIF1A-AS3, ZFC3H1, ENSG00000186184, BEND5, GRHL3, BATF, ENSG00000233203, REXO1, LACC1, DOHH, AC242426.3, HMGN2P26, IL36G, NXT1,
SWT1, ZMIZ2, B9D1, CLDN14-AS1, ENO2, CAMTA2, ASB7, TTC39A, MCRS1, RNU5F-1, TMEM30A-DT, RNA5SP197, EXPH5, CMTM6, PSTK, ENSG00000254842, ALDOA, CEP104, HINFP, ENSG00000223503, SLC5A1, ENSG00000253546, SMG1, AC026458.2, FAM151B,
PTCD2, AC115618.2, TRAF7, ENSG00000271609, ENSG00000237987, ENTREP3, APOBEC3C, ATP11A, SPRY4, DENND1C, TFAP2A, AC137770.1, LTAP1, KCTD1, ZNF891, BHLHE40-AS1, PEX13, PTPRH, RNU6-16P, TMEM161B, RNY3P11, AURKC, TRAF3, NTM-AS3, ENSG00000237864,
TMEM123-DT, TESK2, MAMDC2-AS1, NXT2, KRTAP4-5, HSD17B14, RPL35A, LINC00871, ENSG00000279218, KIF3A, MIR7-3, B3GNT2, CARS2, CDH3-AS1, SRCAP-AS1, HEATR5A, AC010266.1, MRPL49P2, RPL23, SREBF1, CCNT2, AC010201.1, RAP1A, RNU2-41P, PIGC,
FER1L5, ZNF546, AC008763.1, TMEM125, ZNF841, PSMG3, ZFPM1, GRIK2, LINC02142, TBPL1, ZNF81, SPATA1, RNMT, SP140L, ARHGAP31-AS1, PDCL3, PRSS2, AC027682.5, LOC101930041, TRAPPC2, LRRC47, ENSG00000248457, GNPDA1, AC003685.1, FSCN1,
ENSG00000237525, CUTC, RAB10, ZNF563, PSPH, AMN1, AC108134.2, OR5H4P, NBEAP2, GEMIN4, ACADS, NAA60, PEX39, RNA5SP219, AC131009.3, AC087393.2, RPL7P12, RBFOX1, KIAA0040, AL035691.1, RAPGEF1, TUBAL3, CHRNA7, WNT2B, DLX4,
EIF4G1, TLCD2, ENSG00000253111, IFT140, LUC7L, NEDD4, ZZZ3, TIPARP, RHBDF1, TMEM69, COQ9, ANKRD39, PRKCH, CDC42EP1, ANKRD9, ENSG00000239969, MARCHF6, AL050403.2, SLC33A2, TECPR2, TMEM185A, LOC124900379, GVINP1, ENSG00000273876, MUC13,
AC107884.2, PRR25, RNU6-169P, PMAIP1, PRKAR2A-AS1, ADPGK, ENSG00000229172, AC122108.2, POMT2, MIA3, LOC105372295, PARD6B, GALNT3, ENSG00000225236, AMDHD2, LOC100533677, MSH5-SAPCD1, SMIM14, AFMID, HERC2P2, ENSG00000243781, CFAP46, LOC107986237, MRFAP1, ENTPD6,
ARHGEF37, PRELID3BP8, RPS4Y1, TFPT, FTH1, ENSG00000260818, DCAF10, ENSG00000255909, CALML4, GTF3C6, PRKD3, MYL6, SHTN1, HARBI1, ENSG00000176700, IPO7, MIR153-1, PPP1R14B-AS1, DNMBP, ENSG00000250027, BLOC1S6, ENSG00000273806, AKAP11, ONECUT2, SGF29,
PHF11, DNAJC9-AS1, MAP2K5, ENSG00000279809, KLF2, LAIR1, MAGOH, SPMIP3, GORAB, ENSG00000243193, C10orf143, TSEN54, AC010445.1, NCS1, CFAP69P1, RHNO1, HEXD, METTL5, LOC101928844, ENSG00000248120, ANKRD17, PLK5, PKD1L1, APBA2, RNU1-2,
GIT1, NPR1, OSER1, LOC100420746, ABCE1, RNA5SP170, PFKP, RORA, C5orf58, CHCHD7, DDB2, ANO3, XYLT2, TMEM191A, PI4K2A, SAMD12, MANBA, ENSG00000228044, TBC1D17, DLG3, DDHD1, AP004609.1, AC005280.1, ACTR1B, RPL9P32,
KDM1A, ADAT2, RNU6-1005P, RAB33B, LNCROPM, AHCYL2, TCEA2, ELANE, ELF1, ARMCX5-GPRASP2, NDUFV3, RABGAP1, ASL, DPY19L2P1, FLG2, HMBS, AC104532.2, ENSG00000267144, EIF1AY, AP000997.3, COL1A1, RCC2, TMEM63C, DNAJC3, EIF2A,
ENSG00000280265, WASHC2A, NCAPD2, HLA-F-AS1, TMEM200C, KDM6B, ENSG00000225138, KRTAP3-1, CHAMP1, RBM34, ABHD3, MTCH2, PRR7, IL22, EIF2S1, AC090360.1, LMF2, CCDC124, TUBA4B, LOC100422399, WDR49, ITGB8, KCNQ1OT1, ENSG00000236172, FOXP1,
NUDT16L1, CNTNAP2, ZNF354B, NEK2, AP004609.3, ATL1, POLD2, Z93930.3, AL021878.2, SNRPD2, ZNF281, HOXA10-AS, DUSP1, HSD17B4, LINC01871, MIR3613, ENSG00000277830, WDR53, AC093627.7, CROCCP2, ARL14EPL, AL591222.1, POGLUT1, SMPD4BP, XPNPEP3,
TMC7, MTCO1P23, ENSG00000227852, ELFN1-AS1, C6orf163, LINC01398, ENSG00000279520, FAM107B, CNNM1, EEF1B2P5, PTRH2, CBLB, PFDN2, LINC01638, TBC1D1, IFFO2, EHBP1L1, LINC01347, MDN1, FIS1, ENSG00000179277, ENSG00000260341, OR4A9P, GPSM2, ENSG00000234569,
CYB5B, ZNF484, CLBA1, THEM4, MICA, CCNG1, AXIN1, MAD2L1BP, AC134682.1, KLHL36, GBP1, ACAA1, RWDD2A, ENSG00000205312, PDK3, ZGPAT, TTC14, ENSG00000122043, NUDT16-DT, LYRM7, CWC25, MLPH, STKLD1, NPDC1, AAAS,
REXO5, RAP2CP1, ENSG00000267778, LOC124900198, BMP2K-DT, UBE2V1P4, SAXO1, PBX2, SCFD2, ZNF767P, IL1RAPL1, NUCB2, LTA4H, CEP131, SMG7-AS1, DLL1, ARHGEF17, FRMD8, LINC02620, XRCC2, AL731577.2, CMTM3, DOCK1, ENSG00000271741, ENSG00000271938,
ENSG00000250519, DAZAP1, ATP11B, TMTC2, UTRN, MAFF, RNF19A, KDM8, DAO, CELF5, ZFYVE16, SGTA, CNN3, TEX30, MCPH1, ENSG00000258082, TNRC6B, CDS2, RIPOR1, CKS1B, MIR200CHG, AL392086.1, MTARC1, AC087623.2, SPRED1,
SCMH1, AL160291.1, STXBP6, IGLV2-8, ENSG00000253669, MAPK8IP2, SNRPFP3, CYGB, LOC101927822, OAZ3, USP37, EPHX1, ZNF143, ENSG00000232848, SNX30-DT, SRA1, OR2K2, CASP9, PDCD10, KIAA0586, DST, SNORD115-41, SLC25A46, ZNF592, DHX40,
ANKRD36B, GPR180, DDX18P1, AMZ2P1, GPAA1, RN7SL155P, ENSG00000279742, LOC107984643, LOC105375635, UNC45B, CFL1, PLEKHA7, LRRTM4, BLTP3B-DT, AC004888.1, ENSG00000248275, AP006621.1, GPR39, TRAK1, EWSR1, RBM26, SLC22A2, YKT6, AC106745.1, RAMAC,
VPS16, PHYHIP, NUP107, DBF4, CFAP68, AC089999.2, CYP4V2, PIK3AP1, GPR176-DT, ENSG00000259709, PPM1M, HSDL1, MOCS1, PNMA1, MIDEAS-AS1, ENSG00000236124, INKA2-AS1, DXO, ENSG00000278144, SLC12A7, COSMOC, RPL4P6, MIR3660, AP000547.3, ENSG00000279689,
ENSG00000280040, RHOC, FLOT2, EOLA1-DT, TTLL12, AL359182.1, LINC02511, LENG9, LINC02772, AC100830.2, BRD3OS, AC024614.1, LOC100131011, ENSG00000228393, DEDD, DEMA1, TIMCC, MUL1, SOAT2, TMEM116, AP001172.2, KLF11, ACTR1A, ENSG00000273331, LINC01280,
WDR43, PIK3CG, BAG6, EPRS1, PTGS2, WWTR1, C9orf78, UFL1, BAHD1, AC008627.1, TOX-DT, SUSD4, ZNF770, COL11A2, CNBD2, MLF1, ZNF2, ARMC6, SPIC, RPS26P59, LINC02130, ENSG00000226747, AC104187.1, ZC3H12A, ENSG00000224614,
ZNF611, KIF23-AS1, MRPL9, MAPK1, LOC107986277, Z98884.2, SLC39A14, CR1L, NUDT6, SLC66A1LP, SKP2, PTPN18, PPM1N, COA6, DHX32, CYP4B1, SIRAL1, ENSG00000213301, SGK3, HNF4G, ARHGEF10, PPP6R3, SDHAF2, P2RX5, PKMYT1,
PPP1R13B-DT, OPN3, CEP83-DT, HCG25, GPALPP1, SLC36A1, CNOT6, CDKN2AIP, CXADR, TGFB1, NUDT8, FAM13B, KIF5B, NDUFA5, MYH15, RNF216, ENSG00000277941, GPR108, PXMP2, NHEJ1, AP000347.2, HMGB1P50, BICDL1, CEP170, RNU5D-1,
LINC02864, ZSCAN16, SNORA58B, ADGRG1, SBF1, CCAR1, ZSCAN9, LOC124900260, SDK2-AS1, ENSG00000111671, SNORA63, ENSG00000261575, KRR1, SRFBP1, ENSG00000228019, WSB1, WAPL, RBM42, CMTR1, PHC3, PPP2R3C, LINC03019, URM1, PGBD3P1, STARD10,
KLHL31, RNU6-925P, UNKL, ENSG00000279349, EDEM2, AL445584.2, RAB3D, AC010335.1, RNU6-795P, SHOC1, MTA3, PGM5, ZBED8L, COA5, AC011474.2, AC137630.4, MIR5087, SMC6, DANCR, ATOSA, TMEM71, GLIS3, ACAD8, RUVBL2, ENSG00000228055,
GMDS, PDRG1, ENSG00000256861, CCDC127, STRAP, TTC14-DT, PSMG3-AS1, DCAF5, TAF5L, ENSG00000264538, LCIIAR, FLNC, GPSM3, BCDIN3D, RGS12, SVBP, NRAD1, LMO3, DNAAF4-CCPG1, SEMA3B, AHI1-DT, RASGRP3, DNAJC30, GRWD1, SEPTIN10,
C11orf87, ZNF500, RASSF8, DYM, ITPRID1, NR1D2, ENSG00000259425, AL139412.1, HAUS2, ATP6AP1-DT, FBXO11, CCDC93, DYRK4, UNC5C, ATM, ANKRD13D, RCAN1, ABCB1, AC137932.3, STIM1, PKLR, LOC124903590, LSM1, NCAM1, ENSG00000235500,
AC093152.1, SNHG11, MRGPRX9P, AC093534.2, AC009137.2, LOC105372558, TEPSIN, ZC3H4, WDR1, NDC80, TRIO, LOC124903852, RNU6-86P, LTO1, MIR548AQ, PON2, ENSG00000220204, DSCAM-AS1, LOC105377134, TEX2, LINC01852, UHRF2, AC145285.6, KCNK5, FADS1,
OR10T1P, SYT6, AC020908.2, TSC22D4, TCTA, TSPAN4, APLF, THRAP3, SYCP2, ENSG00000215146, CPPED1, PDLIM5, RN7SL168P, LRIG2-DT, RIF1, OC90, ENSG00000233825, UBR4, AL391645.1, TCEANC, ENSG00000270024, LOC105375268, KLF6, LINS1, AC013565.3,
ENSG00000204403, ADAMTS7P4, FAM234B, RNU6-497P, WDR19, LCORL, NCOR2, SEPTIN8, ASPHD1, ENSG00000235717, LINC02453, DDX54, FBXO22, POGZ, RPSAP5, SPATA4, LINC01445, GPATCH11, CR559946.1, STAMBPL1, CHP1, DHX35, AC017083.1, AGPAT2, MCCC2,
LINC01132, PLAGL2, TSIX, KRTCAP2, WDR18, MIR762HG, RNPC3, SEPHS1, TMEM242, MIR6802, AJ009632.1, ENSG00000279886, SASH1, RMND1, GABBR1, PYGO2, LOC100506551, B4GALT6, YWHAB, LINC02217, ERP44, TP53, ENSG00000228265, BLOC1S3, AC006581.1,
DOK1, MT-TP, GPD2, HPS5, RARRES1, C10orf88, ENSG00000196826, S100A3, FAM131A, RF02164, KIAA1755, LINC02473, ZNF521, METTL21A, GALNT10, PUS1, PHAF1, SNU13, LOC102723341, HS2ST1, RNASET2, CEP295, NDFIP2, ATP6V0E2, CCND1,
TDRD5, JPT1, MYO1E, FRG1FP, FBXL7, COX7C, CD68, MAML3, HROB, ZBTB7B, METTL2A, BMAL2, NDNF, AC015795.1, ENSG00000250634, PGK1, TNFRSF10B, GCHFR, ENSG00000236658, CKAP2, CMC2, TINAGL1, NSL1, ENSG00000271671, LINC02017,
ZSCAN5A-AS1, CLPTM1L, BABAM2, OR4C3, PLK3, ENSG00000224157, AC010223.1, LGALS8-AS1, ENSG00000259522, AC011374.2, LUCAT1, MTND4LP26, NREPP1, LINC02541, RAB11B, SLC25A29, LOC105369147, CFL2, ATP6V0D1, TAMM41, C11orf52, ENSG00000247844, FBXO42, AL035078.3, CARMIL3,
NFATC3, REPIN1, ZNF646, ING3, LOC100128079, SMAD5-AS1, USP49, ZNF185, EPHB6, ARRDC2, LOC124900343, EFEMP2, DIAPH3, PDK2, UBE2U, APOLD1, ACBD7, CYP2E1, CNP, ATP5PB, NEK3, MEMO1, ZPBP2, PRIMPOL, PTH2R,
SLC39A8, PLAGL1, ARHGEF1, CNOT11, AL121987.1, AC015912.3, ZNF852, RAB11FIP2, SLC41A1, BZW1-AS1, MSH3, IFTAP, ENSG00000237249, ENSG00000261202, CORO6, MLF1-DT, MOV10L1, STK32C, C1orf122, WDR62, ENSG00000260173, MSANTD2-AS1, PSME3, SNHG7, GSK3A,
ENSG00000233962, TMEM105, NOP56, HES4, ENSG00000249360, SHISA9, AC009623.2, ENSG00000229067, SLC6A14P3, LINC00240, SLC4A5, MED12L, ARHGAP24, ENSG00000259669, CACUL1, MIR210HG, OR1J4, LOXL3, WSB2, SLC1A1, RNU6-1252P, SNHG33, KRABD4, TWIST1, GSTM3,
ENSG00000250385, CDC50A, LACTB, SCN4A, VOPP1, IGSF8, YIPF3, FAM13A, DHX30, ENSG00000242255, ADA, NMNAT3, GDAP1, AJ009632.2, ENSG00000231612, TNFSF12-TNFSF13, ENSG00000260860, GIPC2, ASAP1, RN7SKP76, SOD1, CSTF3-DT, SRP9, ENSG00000273432, ATAD2,
MIR4492, PPP1CC, TRIM8, AC073896.4, MAP3K8, AC007938.1, LRWD1, INTS1, ANPEP, STOML1, NAPSB, ANKRD20A18P, LINC02693, NID2, THUMPD1, KAT6A, ENSG00000225672, ENSG00000221990, SIAH2, ATP8B1-AS1, LINC01300, RNA5SP180, KRT4, ENSG00000255040, G2E3-AS1,
TRMT61B, ENSG00000251463, ZNF70, VEGFC, ARMC10, ENSG00000265060, ENTPD5, DYNC2I1, IQCE, LINC02593, OR7E100P, MS4A7, PCGF3, TMEM143, ERICH6, SSNA1, EIF3L, SYP, ENSG00000250114, ENSG00000235319, LINC02925, TCP11L2, OGFOD3, ELOC, BRWD1,
ZFX, ENOX2, IL15, PPP1R17, OR8I2, FOXRED2, LNX2, ZNF654, TMEM43, MT-CO2, PLD1, MTREX, CALU, SNORA11F, CHEK1, KRT26, POR, ERO1B, RAB24, ENSG00000215002, N4BP2L2, ANKLE1, NAMPT-AS1, PCYOX1L, ENSG00000274430,
TSC1, IGFLR1, NDUFB8P2, YPEL5, ZNF667-AS1, QPCT, C11orf91, ENSG00000279259, ENSG00000251584, TPMT, LOC729654, SOCS2, PEX2, RBMX2P1, PRMT7, ZNF358, RALGAPA2, VEZT, SATB2, TM9SF2, AL034546.1, DMBT1L1, CD22, CBARP, HMG20A,
RNA5SP386, ENSG00000235159, AL358613.2, RPL21P20, ENSG00000267472, DUX4L17, TMEM106B, IQCK-AS1, ENSG00000265008, ATMIN, ENSG00000226386, CCDC15, RAD51C, RTN4RL2, RNU7-12P, HLA-F, AKT1S1, LRP1, OSGIN1, PEDS1-UBE2V1, TLCD4, DUSP28, RABGAP1L-DT, NDUFS6, CREBZF,
SLK, DPY19L2P4, ALKBH5, FBXO6, LOC101927358, TBC1D12, BEX3, SIPA1L1, PDE3A, WDR75, NEUROG2, TMED10, SAMD14, SLC12A6, CPLANE2, PLK1, CPSF6, IFT27, LAMTOR2, PLIN3, ENSG00000259047, CANT1, RN7SL789P, MTAP, PDHA1,
PCDHAC2, KCTD2, FASTKD1, AL354872.2, TMPRSS11F, PPM1L, ENSG00000255111, TAFA4, EIF4E, WFDC13, RPAP3, TRIM25, TCF25, AMN1-AS1, ZNF525, AC023310.4, IL15RA, LRRC10, MPPE1, UROS, CENPS, ENSG00000270441, FCRL5, VWA8-AS1, CUBNP2,
POLR3E, CDC26, ADAMTS10, ANKRD11-AS2, SH3RF2, RNU7-195P, NIF3L1, ENSG00000215589, CYP2R1, RALGPS1, TMEM108, CLCN2, CCDC47, WFDC2, HACD2, RBP1, SLC51A, BCL11B, BICRAL, HGD, ENSG00000214999, LINC01990, ENSG00000276470, POLR1E, DAPK3,
AC084757.2, DNAJC27, STMN1, ERCC6L2, PKIB, MTRF1L, ENSG00000237940, AFG2A, SIVA1, EPOR, OGG1, ALDH3A1, PMS1, RPRD1B, FHL1, DCAKD, LITAF, AL359094.2, MIR3659HG, RN7SL250P, ENSG00000255045, TRMT44, ENSG00000167774, SCGB2B2, TMEM144,
AC073314.1, MCM3AP-AS1, GLIPR1L2, AL365356.4, SCO1, MLF2, AC005329.2, VLDLR-AS1, AGBL5-AS1, ENSG00000259562, GRAMD4, CEP72, BRSK2, ENSG00000262560, AC074131.1, LINC03007, FAM149DP, OR4G3P, ARL5B, EXD2, ENSG00000233656, TLN1, PAFAH1B3, CENPE, DNAJC16,
FEM1B, EZR, U2SURP, ENSG00000250106, ENSG00000240992, ENSG00000256371, ENSG00000213025, PIK3CA-DT, AC127521.1, MAGOHB, RRAGC-DT, GMPPB, NPR3, CSGALNACT1-AS1, GID8, ENSG00000271888, ENSG00000255432, ENSG00000276490, ENSG00000234085, ENSG00000247199, LINC01270, ENSG00000262481, MRPL30, JSRP1, POMT1,
ENSG00000280331, RPS20, TMEM250, LINC02841, ENSG00000228154, TANK, POFUT2, RNU6-1181P, LINC01465, RPL5, KCTD18, POLG-DT, LRRFIP2, FAM204A, CCAR2, ENSG00000256825, UMAD1, CYB5A, PSMD14-DT, GALNT16, PANX3, SEPSECS, CORO1B, VIPR1, ATRN,
BUD23, ILK, RUFY1, PSMA4, ZNF408, ZNF768, UBE2L6, VCF2, SLC66A1, AC092142.2, WWC2-AS2, DERL2, LINC02518, ENSG00000248715, ENSG00000149557, MAF, AC063962.1, BIRC3, CEP192, PPM1K-DT, SQSTM1, VGLL3, NOX5, PTGES3L, TMEM209,
NIPAL2, LINC00973, SSH3, HYPK, CSNK1D, ERO1A, TRUB2, SKA2, RWDD1, CRYBG1, AC087286.1, OR5B17, RBM5, TTI2, ENSG00000265863, DNM2, MIR100HG, ING4, COQ7-DT, AC093503.1, RN7SL144P, TRAF2, ENSG00000272556, MAN1A2, MARCHF5,
BPIFB1, AC005342.1, AC022916.4, QSER1, HDGFL2, THEM6, ZNF691, ENSG00000279306, AFG2B, ENSG00000232963, EIF4A2, ZNF300, TBC1D15, DMRT3, TASP1, TRIM46, CLPP, GYS1, ABCC11, SLC39A13, ZNF862, NAT8, NCAM2, FZD8, BBC3,
ANKS1A, STMP1, ENSG00000276670, F12, ST8SIA2, ENY2, PHKG2, SELENOI, ENSG00000262094, ZNF771, IQCB1, ATG3, CWH43, COPS4, LOC124903592, CRY1, HPN, C2CD3, ENSG00000280367, AC024610.2, ENSG00000272524, RNU6-1016P, ATP5PO, OSBPL7, ENSG00000257666,
ZNF407-AS1, MYCBP, AC011611.2, TNRC6C, PLEKHG4B, CRLF3, RPL29, TRIAP1, FOXC1, PRDM5, COL4A2, PHB1, GULP1, FAABTP, RNY4P13, LRRC49, TUSC1, LINC02855, ENSG00000279616, OSER1-DT, GNE, USO1, ENSG00000255254, LINC00676, NCKAP1L,
PTPRQ, TRIM11, RNY4P37, EHD1, PIGO, ENSG00000277782, COLEC11, RNU4-40P, NMT2, TBC1D4, ALPL, PVT1, PRKAR2A, CD63, ACOX3, AC084346.1, NDUFB1, AC124067.1, BARX1-DT, FZD3, DELE1, ENSG00000250613, HSPA6, ENSG00000214106, AL589739.1,
ENSG00000226989, ETS2, NAPEPLD, UBL5, ENSG00000248286, LOC100419553, MPND, CALHM6, SLC31A1, PPDPF, WHSC1L2P, DAPK1, TIGAR, RN7SL525P, HECTD3, AC002310.4, COMMD3-BMI1, CAMKV, C4orf36, MFF, ENSG00000236957, LOC105371006, COG4, MIR4521, H3C6,
GRIP1, GATB, BCAS2, MRPS7, REV1, LOC122394732, CCN5, ENSG00000278736, BNIP3P11, XKR9, MERTK, ENSG00000228089, ENSG00000235944, ENSG00000120709, MRC2, TMBIM4, NASP, USP39, AL360270.3, AL355102.3, TLCD4-RWDD3, MED30, C19orf38, CCM2, SLC45A2,
FGF18, CRISPLD2, ENSG00000270607, RPS19, ZNF526, EPPIN, ENSG00000235182, RN7SL564P, ZNF33B, ZNF606, CRADD, LOC102546299, DNAJB1, RN7SKP175, RC3H1-DT, ZNF331, LOC100507053, MLH1, ENSG00000231222, IRF4, HOXA9, ENSG00000225513, LINC01562, ARPP19, GTF3C4,
C11orf58, IDUA, DYNC2I2, ENSG00000248591, CUEDC1, NKIRAS1, COLGALT2, ULK1, AIMP1, MON2, PLEKHF2, SNX10-AS1, AC004825.2, NELFA, CFAP54, FAS, FN3K, PSTPIP2, TP53INP1, DHRS9, DCLRE1B, PPIL3, HEATR3, CDK16, AP1AR,
TTLL7, ZSCAN29, ZNF805, NT5C3B, ENSG00000240458, ENSG00000266473, ENSG00000273716, PITHD1, RCAN2, NEDD4L, ANKRD36C, AGRN, AL136368.1, ENSG00000227911, SULT6B1, FBRSL1, TACC3, AL356130.2, TSN, YIPF1, ENSG00000245059, S1PR2, HIST1H3B, SLC35E4, IL9R,
ENSG00000251583, PISRT1, STMN3, ENSG00000213403, PNN, IMMP2L, SEMA5A, BCAN-AS2, OGDHL, ZNF587B, NFIA-AS1, TUBB4B, MT-CYB, HLA-DMA, RPL7P44, SOD1P1, NCEH1, RMDN1, RALGAPB, PLAG1, KLHDC4, ENSG00000264148, ENSG00000255517, PLEKHG5, RNU6ATAC,
OR4A2P, CSNK2B, AC093484.4, NAXD-AS1, KLHL20, LURAP1L-AS1, UTP18, S100A1, GDF9, PCSK6, ENSG00000248693, RRAS2, CUL5, AC084116.1, SNX24, AL669970.2, SGMS1, ZNF202, IL4R, ACTG1, DNAJC21, PKIA, ENSG00000250140, PLXNB3, ENSG00000258599,
HILPDA, AL359915.1, ENKD1, RGS6, CALCOCO2, CLIC1, ARL5C, SHPRH, ZNF414, SERPINH1, MROH2A, FUS, DVL2, TSC22D1, AC091053.1, ASB9, LOC100506235, CKB, PRKACB, APIP, PRKACA, NDOR1, RNA5S9, CCL28, DUSP6,
RPL7L1, ZNF213, MIR4519, UTS2B, GRHL2-DT, LINC00484, SKAP1-AS2, CACTIN, ENSG00000256280, AL365436.2, UCHL5, AC092295.1, AP000757.2, ARAP3, POP7, ENSG00000278283, ADRA1B, PGLS, NLRC5, C8orf33, LRRC8A, DERA, LNCTAM34A, ENSG00000227397, CFAP251,
PLPP5, ZC3H6, DNAJA3, NVL, MXRA7, EFCAB5, MIR1263, AC006003.1, H2AC6, TMEM258, HRGP1, LINC00926, SHE, KLF10, SLC26A9, INKA2, ZNF445, PSD3, ATF3, CHCT1, ENSG00000251548, AC116651.1, SRSF3, SMG5, AP003419.2,
DUSP16, CAPN12, ZDHHC17, ENSG00000230485, KRTAP2-1, GGACT, THOC1, MPIG6B, XTBD1, ENSG00000233270, ENSG00000223298, AMOT, ZNF627, AC069185.1, RNA5S12, RNU6-1090P, RPS3AP7, ENSG00000278050, ZNF268, ENSG00000238837, GRAMD1A, RAP1GDS1, SPAG5, IQCH, DLL3,
FAM30A, HNRNPUL2, SMURF2, SULT2B1, SMIM12, DLG2, ENSG00000251291, PPID, ENSG00000270477, ZFPL1, ADGRB3, LOC105373496, FSAF1, BAHCC1, MARK4, ENSG00000227854, TMT1A, STRADA, AGXT, PNPLA3, RFC3, NAT16, MIR31, VPS28, ENSG00000260526,
NSD2, ENSG00000267426, ZFP36L1, DDI2, KLF7, FAF1, ENSG00000232354, DDX51, RHEBL1, LYSMD3, R3HDM2-DT, MPI, LOC105370532, GPN2, RNU6ATAC34P, LRFN4, ALS2, G6PD, ATP13A2, PRKAR2B, ENSG00000237753, LIPT2, CKS2, SLC38A9, ITGB1BP1,
GRHL2, BRIX1, OR52I2, CCBE1, CCDC83, SFN, MAP1LC3B, RPS23P5, SUCLG1, CREB1, MANF, ZNF519, RNU6ATAC11P, NEFM, NQO1, SNORD2, ENSG00000258463, LINC02361, AC087752.4, LINC01609, PRPSAP1, ENSG00000249013, PPIE, ENSG00000225302, HK2-DT,
PLXNA3, CAMK1G, GFM1, LINC02868, H2BC18, CCT6A, C1orf53, LINC02168, SYS1-DBNDD2, MAGI1, ENSG00000281039, CASS4, MOAP1, AL159169.2, RNU6-293P, MSRB3, BCAS3, VPS9D1, AC082651.4, NCOA2, AP001775.2, TTC28, TRIM34, TTLL3, DERL1,
OR1J2, RNU6-354P, EWSAT1, RPP38, LAMA5, CCDC40, SMC2, NLRP11, PSMB7, STARD4, RNU6-1292P, SUV39H2, CYLD, AL359764.1, PRR16, HSPE1P19, AL353803.2, ENSG00000279521, SNAPIN, PLAAT5, EEF1E1, CDH9, NAT9, SLC17A9, ENSG00000235243,
ENSG00000270578, GRM5-AS1, PATJ, ENSG00000229115, AC126121.2, LIPC-AS1, LMO2, ZNF582, GABPB1, ENSG00000249650, TLCD3A, AL121757.2, DGLUCY, ENSG00000253227, FAAP100, LINC01737, IMPA2, SNRPB2, RPL21P13, NRSN2-AS1, AC051619.7, UPK3A, HCFC1, KLRG1, ACTN1-DT,
CES1, MIR4764, RNVU1-6, ARHGAP28, NAA15, AIFM1, NRDC, CLGN, SNORD55, EGILA, TMED1, AC010325.2, SLC25A30, PIGT, AC245014.1, GAD1, INSL6, HYLS1, LKAAEAR1, PMPCB, UCKL1, RFTN1, ARMC2, EGR2, GLUD1,
SNAP25, MED20, PPIL6, CTBS, IDS, N4BP1, CCDC24, RPS4XP10, LINC01906, SFR1, RBPJL, H1-10, LAMA1, ENSG00000188185, ENSG00000106540, BTK, NPIPB8, TMEM201, AIM2, FBXO9, ENSG00000231445, KLHL40, LINC02353, ENSG00000242759, ENSG00000265451,
PRTG, FBXW11, LOC124903422, ENSG00000278773, MYG1, NAA50P2, MED9, RSAD1, OCEL1, ENSG00000223508, RNU6-1128P, BRPF1, ZNF432, ZNF554, C4orf46, ABCB9, SLFN13, HSPA14, AL023881.1, NAV2, PPP1R21, EPB41L4A, RPL18, HSDL2, AHSA2P,
LINC01905, PPCDC, FMO9P, SHKBP1, DSC2, ENSG00000230585, COPS3, DBT, SNORA13, ENSG00000259467, LOC105372705, PGCKA1, ARHGAP6, DPM3, ZNF366, AC124861.1, ENSG00000279368, ENSG00000203648, ENSG00000253852, ENSG00000278928, KLF4, MIR4766, HR, AL442128.2, BCKDK,
LOXL2, FRMD6, AKR1D1, ENSG00000236539, GSDMB, WDR25, MTND5P11, PTGES3L-AARSD1, SLC5A5, ENSG00000269139, GEN1, SPRED2, MSRB2, FAM227A, ELMO2P1, NIPA2, ANO1, BNIP2, ERLIN1, IDI1, RPS2P6, ZNF451, ABCA5, HINT3, SHISA4,
SERINC3, CCNYL2, ENSG00000213393, PSMD14, IFITM3, EML6, RPL23AP87, MACO1, MBTD1, MICOS13, SDF4, ENSG00000224897, ENSG00000233713, KLRK1, PARS2, ZNF326, EEF1D, TMEM160, DNMT3A, CCDC196, ENSG00000260714, TNFSF9, SLC9A3, PIPOX, ZNF653,
PRRT1, TNFRSF17, HMGN4, YWHAH-AS1, SPRTN, CCNF, Metazoa_SRP, TNFRSF13B, KCTD7, ZNF184, GFM2, KEAP1, MORF4L2, XRCC4, ENSG00000250409, COX16, ATP5PDP1, DLG3-AS1, NTHL1, HADHA, RPS15, ENSG00000232208, NIBAN2, MT-ND1, CDKN2B,
LINC01013, HDAC11, SLC37A4, AP001160.3, SGPP1, LINC01584, EP400, ENSG00000197536, AC211433.2, DZANK1, UMODL1, GLYAT, ROCK2, ENSG00000280338, ENSG00000231138, RBFA, SCYL2, UBTD1, LSM5, ZCCHC9, SSB, SSRP1, RANGAP1, ENSG00000229931, MEA1,
ABCA1, LINC00629, LMLN, KDM2B, IGHV3-41, MCC, ENSG00000271335, PPP6R2, AC132872.2, ZSCAN21, SCAMP4, SAP30, FAM114A1, MAP2K7, DDX56, ZNF180, AC067750.1, SLC41A2, PLEKHG1, LINC02029, LINC00635, NPL, CSE1L-DT, ENSG00000228293, ENSG00000232098,
FBXO46, AL157904.1, SPEN-AS1, SLC39A9, DLG5, C1orf141, KRT18P62, TEC, LINC03057, ENSG00000151327, GLUD1P2, RNA5SP436, BACC1, CCSER2, BMF, PLD6, ENSG00000254482, AC243585.2, TOX, ENSG00000256030, BMI1, TRRAP, TPD52L2, ENSG00000283299, ENSG00000172148,
BRMS1, AL157888.1, KLHDC3, PPARGC1B, RARG, RHOT2, NUP214, ARLNC1, NDUFC2-KCTD14, C20orf202, CA12, ATAD2B, ZNF195, ALKBH4, SLAMF9, ENSG00000279816, MAP3K13, SHOC2, CHST12, ENSG00000283635, SLC12A9, ENSG00000276087, ENSG00000260688, HSD52, GAS5,
NCOA7, ENSG00000262302, KRTAP1-5, PPP1R10, RHOF, AC105206.1, UROD, UVSSA, LOC730338, ACTN1, TNPO2, OVOL1-AS1, SYT12, ZNF524, TMEM183AP6, ENSG00000230328, CDIPTOSP, GRIN2B, ENSG00000256742, MYO3A, MED27, RNA5SP184, HOXC13, POLH, NLGN2,
LINC02831, TLK2P2, GOLT1B, ENSG00000273654, MAPK6, ZFP91, C1orf56, ENPP2, RUFY2, IMP4, AC100835.1, AL358072.1, ATIC, PLXNB1, LCTL, PSAPL1, OR52A4P, MRPL50, AC051649.1, MAB21L4, LOC107984010, ORC1, ENSG00000279164, MT-TE, PSMD2,
ENSG00000226604, ITGAEP1, HNRNPH3, DONSONP1, ST7-AS2, ENSG00000269032, PIP5K1A, PTPRD-DT, ENSG00000219619, NFAM1, PRTFDC1, RN7SL521P, BEND7, FIP1L1, PTPN13, AC008250.1, AC009961.1, PAK1, KMT5B, LINC02112, CAPNS1, ITGB1BP2, ENSG00000263212, LIMD1, ZBTB6,
PDCD4, AC015712.4, RN7SL359P, PDE6B, SPC24, AC011700.1, NMRAL1, EXOSC1, GAA, TRNP1, AC092265.1, HBS1L, ANXA9, CD63-AS1, G3BP1, ZNF649-AS1, MIR548AW, FGF11, NAPG, SNX16, GTPBP1, TMEM115, BRD1, CAMK2B, RSRC2,
AL445228.1, SNORD35B, TXN, UBL3, RGS1, ENSG00000259707, DNAAF10, ENSG00000269711, CERCAM, LOC105377797, TSPAN9, INTS8, ADAMTS12, AL136301.1, CYP3A52P, AC073508.3, IGSF23, KIF22, ARMC12, ATP5MC3, JOSD1, PDCD6IPP2, LOC105374428, ENSG00000269811, AL161785.3,
MIR4734, ENSG00000279491, CYMP, ARHGEF28, LRP11, ZMYM4, AC026785.3, FRAT2, ENSG00000259060, RBM33, APCDD1L-DT, CAPN1, SURF1, TBC1D32, AC013286.1, RASAL2-AS1, SLC22A23, HCN3, AP4S1, AP002840.2, TIMM9, ENSG00000260475, TCAM1P, ZSWIM8-AS1, RAB26,
RPS14, AC079209.2, ZNF490, SERPINB1, DYNLL2, OTUD6B-AS1, LINC00898, ANKRD13C, RELA, NDRG3, ENSG00000272104, TRIP10, TOX2, RTL10, NOXO1, RNF138, MIR5188, RPL26L1-AS1, ENSG00000270604, CMC4, AC110285.6, PTPRK, TPP2, AGFG2, MIR3926-2,
AL590666.3, INVS, ENSG00000271949, SLC26A1, TKT, CDIP1, CKAP2-DT, USP44, LRRC8B, DUSP3, NFKB1, ZNF253, ENSG00000232044, ZNF398, RIC8B, PHACTR4, ISOC2, TPSG1, PAFAH2, AURKAIP1, MAP4K5, AC104793.1, TRIM23, LRRC46, RPL38,
ELMOD1, FAM86B3P, AC080013.3, CTNNB1, SSBP3, TSPEAR-AS1, KCTD21, BOLA3, C16orf89, SLC35B2, RDH16, ZMYM1, CDH26, RASGRP2, ATG4D, UGGT1, SDR39U1, C1orf198, ERICH6-AS1, ARPC1A, NHLH2, KDM1B, HOXB5, COX6C, RNF2,
ENSG00000278324, KBTBD3, RARB, ABI1, ATP6V1E2, RNU4ATAC13P, SNORD118, ENSG00000280186, TRIM29, TAMALIN, ZNF282, ANKRD44, SAMSN1-AS1, MTCO3P30, IBA57, RAB35-AS1, CAMLG, CSGALNACT1, THOC5, BCAN, ENSG00000231167, LOXL1-AS1, LHX1, LINC02901, RRM1,
CLDN1, EDF1, CARD14, ENSG00000240652, SNX25, TARID, C17orf75, SNTG1, NBPF15, ZNF652, CLCN3, ZCCHC24, SNX17, GEMIN7, DNAJB2, OVGP1, SLFN5, VTRNA1-2, CFAP119, GSTA5, UGGT2, RN7SL717P, HAX1, PIGO-AS1, ENSG00000275942,
RPL17P4, CEBPB-AS1, ANKRD19P, CPA4, ACAD11, AC018832.1, CENPB, ARAP1-AS2, NTRK3, PPP2R1A, KAZALD1, PRMT5, SNX3, ENSG00000278952, ARSG, BIRC6, SLCO2A1, BGLT3, MTCH1, TBX3, TULP1, ADCY7, HDDC2, KRT19, FTCD,
ZFX-AS1, HJURP, CPOX, ENSG00000271099, SLC6A16, BLOC1S2, IL1R1, MIDN, PSORS1C1, ANAPC5, Z95114.4, ZNF564, GATA1, TMEM167B-DT, HECTD4, SPTAN1, ENSG00000248926, PPP1R13L, ERCC1, METAP1, ENSG00000282278, VDAC3, PURG, GALNS, COL5A3,
UBE2L5, LOC105371335, EXOC3L4, ENSG00000213606, PRKAA2, CD58, AL359382.1, CUTA, ENSG00000231124, SIRT4, MPV17, ZMYM5, AC004233.2, CIMIP5, ENSG00000251588, RASL11A, DDR2, TAF4, FAM86FP, ENSG00000239332, ZNF10, STARD7, SSR4, PLCH2, GEMIN6,
TDRP, RAB11FIP3, ENSG00000215297, ANO10, GREB1L-AS1, BCAR4, MIR375, SLC35B4, BAG3, TIAM1, OR2H1, PFKFB3, P2RY11, SLC16A10, RN7SKP283, AMPD3, CASC2, RNF126, VEZF1, RUVBL1, AC009065.5, COMMD3, SNRNP27, EPB41L4B, MYO15B,
RNF113A, IFNA1, BIRC2, ENSG00000244560, GOLGA1, HOXC8, RUNDC1, RRP8, SLC6A15, C1orf167, H2BC6, PARVB, FN3KRP, ANKRD12, TMEM179B, WDHD1, ZNF668, ENSG00000259971, NUCLEOLIN, FNDC3A, NDUFA2, AL391863.1, ENSG00000224727, ENSG00000260641, MCEMP1,
SF3B1, IRX2, MYO6, CCN1, LOC100996437, FAM225B, RAI14, ZSCAN26, OR10AG1, STUB1, ENSG00000271119, PPIA, AKR1C3, ZZEF1, AC084809.1, UBALD2, MFN1, TMEM14B-DT, PDIA6, RNU6-398P, CLPSL2, ZFAND3, RNU6-104P, NPAS2, ITM2C,
RSPO1, STC1, ZNF48, NKIRAS2, MIEF1, ENSG00000164053, PHC1, ZNF296, UBR5, WFDC3, ERN1, SERTAD2, YDJC, RFESD, LINC02594, ASIP, KIAA1143, ENSG00000255507, FBXL15, PAQR5-DT, ENSG00000255234, AP003498.1, MISP3, RPF2, ENSG00000280987,
ENSG00000232599, ENSG00000124224, DESI1, ENSG00000255292, ADPRM, POLRMT, DHRS4L2, ATG101, DDX31, CDK4, NRCAM, JUP, MIIP, GRIFIN, AP1M2, TFEB, TXNL4A, CD109, TM9SF1, SUPT20H, AC024084.1, NCAM1-AS2, RCOR1, ATP6V1G2, MRTO4,
C6orf141, ENPP5, FXR1, ENSG00000271608, DHX9, ENSG00000231150, SEPTIN7, RNVU1-3, AL109945.1, ENSG00000276116, MIR4441, ASB16, LINC01981, PALM, CPE, C2-AS1, ERH, ENSG00000279122, TAF2, UBAC2-AS1, MTCO2P31, TTLL6, AP001453.2, POLR2K, ENSG00000228247,
RN7SL856P, MIR3928, BAZ2B, RMC1, LSAMP-AS1, ATXN7, CCT5P2, PLAU, ENSG00000256851, FOSB, PPEF1, TCTN3, PDZD2, SPACA6, NRSN2, PIK3R2, SNORD26, AC011466.3, AC004771.4, ANK3, AL645939.4, RMRP, PELO-AS1, ENSG00000262097, HDHD5,
ENSG00000236681, LOC105371083, BCCIP, BTNL8, EHF, ZNF444, RXYLT1-AS1, MAF1, MAP3K20-AS1, ENSG00000230457, MED10, PITX2, PNPLA4, ADM, MGAT5, LOC400036, CHIT1, HELLS, TDRKH-AS1, ENSG00000255326, CDC16, ENSG00000164616, AL162386.2, BMP3, ENSG00000270354,
ENSG00000259925, DHPS, MAPK3, ENSG00000229694, PTGER4, LOC124904917, TRIM28, SLC30A10, RPL21P60, ADAM22, GAR1, RNF32-DT, ENSG00000224273, AC092941.2, NOS1AP, TRAPPC1, NEURL4, DTX4, GNPTG, SDCBPP1, MIR3622B, ARAP1, RNA5SP324, ENSG00000234352, SSR1,
SLC16A14, ANKRD49, ENSG00000273155, LOC100420647, NFIL3, AL031848.1, ZBTB38, C11orf96, LINC01756, TNRC18, ENSG00000229530, NPHP3, ENSG00000234174, TRIM39, RTF1, MYO1G, RPUSD1, CDK14, TRAPPC3, OPA1, SMG1P5, SLC45A3, LONRF3, FAM209A, PMFBP1,
NFKBIZ, AC074032.1, KLHL6, AC022182.1, ARL14EP-DT, CBFA2T2, GLIPR2, IFNA8, CD33, HKDC1, RXRA, HNRNPH1P1, RGS18, ENSG00000247324, ENSG00000237553, ZFHX3, MIR5787, RNA5SP258, ENSG00000256083, ZBED11, TNKS2-DT, CLDN7, AL663074.1, HEATR9, ATR,
STRN4, LOC105372480, AC053503.5, IQANK1, PABPN1, MTIF3, RNF19B, SULT1C3, AL139120.1, ENSG00000259641, RPS27AP4, PLA2G4B, TOR1AIP1, ENSG00000280233, LINC01419, TLCD3B, SNRPE, ENSG00000204399, ARFGEF3, CUBN, LOC124900235, DHX33, ZNF442, ANKAR, URB2,
IRAG1-AS1, NINJ2-AS1, AC245140.2, AC078842.2, PHETA1, ENSG00000264914, LINC03033, ENSG00000280277, GATM, DDHD2, PANX1, ENSG00000273004, BBOX1-AS1, SRC, EIF1, PRKG1, ENSG00000221406, PHF12, PWWP3A, AL050338.1, ASCC2, ENSG00000260572, UBN1, AC243961.1, TSR3,
ENSG00000273701, ACTN2, LINC01152, ENSG00000253535, TXLNG, AC012417.1, DEGS1, DROSHA, ATP6V1C2, PPP1R13B, NREP, RHOA, AP002761.4, NLRP3, ERGIC1, AL606468.1, ENSG00000277599, RAB6B, SLC12A4, KRTAP2-3, TPM4, TTF2, FAM81A, PARP3, LBHD1

Factor: ARNT (aryl hydrocarbon receptor nuclear translocator)
